# weaver syndrome

Organism: Homo sapiens
Source: Harmonizome dataset DISEASES Text-mining Gene-Disease Association Evidence Scores
Set type: disease
Association: gene-disease associations from automated text-mining of biomedical literature
Measurement: association by text-mining

OMIM mapping confirmed by DO. [LS]. (Human Disease Ontology, DOID_14731)

Genes (18):
- PNPLA8 (patatin like domain 8, phospholipase A2)
- CTTNBP2 (cortactin binding protein 2)
- EZH2 (enhancer of zeste 2 polycomb repressive complex 2 subunit)
- NUP98 (nucleoporin 98 and 96 precursor)
- NRCAM (neuronal cell adhesion molecule)
- KMT2B (lysine methyltransferase 2B)
- SETD2 (SET domain containing 2, histone lysine methyltransferase)
- GALNS (galactosamine (N-acetyl)-6-sulfatase)
- BCS1L (BCS1 ubiquinol-cytochrome c reductase complex chaperone)
- EP300 (EP300 lysine acetyltransferase)
- MFN2 (mitofusin 2)
- ASXL1 (ASXL transcriptional regulator 1)
- GPC3 (glypican 3)
- TH (tyrosine hydroxylase)
- H3-7 (H3.7 histone (putative))
- H3-3A (H3.3 histone A)
- H3-3B (H3.3 histone B)
- NF1 (neurofibromin 1)
